Organism: Danio rerio
Source: FishEnrichr library Phenotype GeneRIF
Set type: genes linked to the term through PubMed papers that mention both

Genes (10):
dlx4b, fzd8a, foxi3a, cyp26a1, tfap2a, wnt8b, tfap2c, lnx2b, dlx3b, gsc

Gene set: presumptive ectoderm
